# atrioventricular valve formation

Organism: Danio rerio
Source: ZFIN single-gene phenotypes, by affected structure or process
Aspect: biological process

The developmental process pertaining to the initial formation of the atrioventricular valve from unspecified parts. This process begins with the specific processes that contribute to the appearance of the discrete structure and ends when the structural rudiment is recognizable.

Genes whose perturbation gives this phenotype (13):
- cemip2 (cell migration inducing hyaluronidase 2): (decreased process quality) cemip2<sk38/sk38>; zf528Tg ZDB-PUB-110914-2; (decreased process quality) cemip2<sk38/sk38> ZDB-PUB-110914-2
- egr3 (early growth response 3): (decreased process quality) egr3<bns577/+>; egr3<bns576Pt/+>; rk8Tg ZDB-PUB-240516-5; (decreased process quality) egr3<bns522/bns522>; bns193Tg; s843Tg ZDB-PUB-240516-5; (decreased process quality) egr3<bns577/bns577>; bns193Tg; s843Tg ZDB-PUB-240516-5; 2 more
- fzd9b (frizzled class receptor 9b): (decreased process quality) ia5Tg; s940Tg + MO2-fzd9b ZDB-PUB-211006-10
- gata2a (GATA binding protein 2a): (disrupted) WT + MO1-gata2a ZDB-PUB-101027-51
- has2 (hyaluronan synthase 2): (decreased process quality) la116Tg + MO1-has2 ZDB-PUB-110802-1
- klf2a (KLF transcription factor 2a): (disrupted) WT + MO4-klf2a ZDB-PUB-101027-51; (disrupted) WT + MO3-klf2a ZDB-PUB-101027-51
- pdlim7 (PDZ and LIM domain 7): (disrupted) WT + MO4-pdlim7 ZDB-PUB-091120-30
- sox9b (SRY-box transcription factor 9b): (decreased process quality) la116Tg + MO3-sox9b ZDB-PUB-130710-18
- tbx5a (T-box transcription factor 5a): (disrupted) tbx5a<m21/m21> ZDB-PUB-091120-30; (disrupted) tbx5a<m21/+> ZDB-PUB-091120-30
- tmsb4x (thymosin beta 4 X-linked): (process quality) s843Tg + MO1-tmsb4x ZDB-PUB-140513-144
- tnnt2a (troponin T type 2a (cardiac)): (decreased process quality) rk8Tg; ubs4Tg + MO1-tnnt2a ZDB-PUB-240516-5; (decreased process quality) nkuasgfp1aTg; pbb65Tg + MO1-tnnt2a ZDB-PUB-211006-10
- ugdh (UDP-glucose 6-dehydrogenase): (disrupted) ugdh<m151>; s849Tg + MO1-ugdh ZDB-PUB-010912-9; (process quality) ugdh<m151/m151> ZDB-PUB-010912-9; (disrupted) ugdh<m151/m151>; s849Tg ZDB-PUB-010912-9
- wnt9a (wingless-type MMTV integration site family, member 9A): (decreased process quality) ia5Tg + MO3-wnt9a ZDB-PUB-211006-10; (decreased process quality) ia5Tg; s940Tg + MO3-wnt9a ZDB-PUB-211006-10

Identifier: GO:0003190
Synonyms: AV valve formation
Parent terms: is a heart valve formation; part of atrioventricular valve morphogenesis
